TBK1 (Homo sapiens): relations recorded in curated interaction databases

TBK1 interacts with ABR (IntAct) [PMID 29251827]; ACBD5 (BioGRID) [PMID 34079125]; ADAR (BioGRID) [PMID 37506885]; AGFG1 (BioGRID) [PMID 37506885]; AGO2 (IntAct/BioGRID) [PMID 21903422]; AKR7A2 (BioGRID) [PMID 37506885]; AKT1 (BioGRID) [PMID 21106850, 28716898]; AMOT (BioGRID) [PMID 34079125]; ANKRD28 (IntAct/BioGRID) [PMID 14743216, 24255178]; APBA3 (IntAct/BioGRID) [PMID 26186194, 28514442, 33961781]; APOB (BioGRID) [PMID 37506885]; APP (BioGRID) [PMID 21832049]; ARG1 (BioGRID) [PMID 37506885]; ARL4D (BioGRID) [PMID 33961781]; ARPC1B (BioGRID) [PMID 37506885]; ASCC2 (BioGRID) [PMID 37506885]; ATG16L1 (BioGRID) [PMID 30196744, 37689310]; ATG9A (IntAct/BioGRID) [PMID 21903422]; ATL3 (BioGRID) [PMID 37506885]; ATP5F1A (IntAct) [PMID 14743216]; ATP5MG (BioGRID) [PMID 37506885]; ATP5PD (BioGRID) [PMID 37506885]; ATRX (BioGRID) [PMID 37506885]; AZI2 (IntAct/DIP/BioGRID) [PMID 14560022, 14743216, 17568778, 21903422, 21931555, 23286385 and 6 more]; BASP1 (BioGRID) [PMID 37506885].
TBK1 interacts with BBOX1 (IntAct/BioGRID) [PMID 26186194, 28514442, 33961781]; BET1 (BioGRID) [PMID 33961781]; BICD1 (BioGRID) [PMID 28718761]; BICD2 (BioGRID) [PMID 28718761]; BIRC2 (BioGRID) [PMID 36736316]; BLOC1S6 (BioGRID) [PMID 33961781]; BMPR1A (BioGRID) [PMID 27684187]; BORCS6 (BioGRID) [PMID 34079125]; BRD1 (BioGRID) [PMID 31753913]; BRD7 (BioGRID) [PMID 37506885]; BTRC (BioGRID) [PMID 14743216]; C9orf72 (IntAct) [PMID 27103069]; CA2 (BioGRID) [PMID 37506885]; CALCOCO2 (IntAct/BioGRID) [PMID 19820708, 21903422, 28514442, 30309841, 32707033, 33545068 and 3 more]; CALM2 (IntAct) [PMID 14743216]; CAMK2D (IntAct) [PMID 29426014]; CAST (BioGRID) [PMID 37506885]; CCDC124 (BioGRID) [PMID 37506885]; CCDC8 (BioGRID) [PMID 24711643]; CCNF (BioGRID) [PMID 36114006]; CCT2 (IntAct) [PMID 14743216]; CCT3 (IntAct) [PMID 14743216]; CCT4 (IntAct) [PMID 14743216]; CCT5 (IntAct) [PMID 14743216]; CCT6A (IntAct) [PMID 14743216].
TBK1 interacts with CCT7 (IntAct) [PMID 14743216]; CCT8 (IntAct) [PMID 14743216]; CDC20 (BioGRID) [PMID 33310066]; CDC37 (IntAct/DIP/BioGRID/HPRD) [PMID 14743216]; CDC42BPG (IntAct/BioGRID) [PMID 21903422, 32707033]; CDK5RAP2 (BioGRID) [PMID 29395067]; CDK9 (BioGRID) [PMID 37506885]; CENPQ (BioGRID) [PMID 33961781]; CEP128 (IntAct/BioGRID) [PMID 26638075]; CEP135 (IntAct/BioGRID) [PMID 26638075, 34079125]; CEP152 (IntAct/BioGRID) [PMID 26638075]; CEP192 (BioGRID) [PMID 36736316]; CEP44 (IntAct/BioGRID) [PMID 26638075]; CEP63 (IntAct/BioGRID) [PMID 26638075, 35793002]; CHMP2A (BioGRID) [PMID 37506885]; CISD2 (BioGRID) [PMID 37506885]; CLEC14A (BioGRID) [PMID 23979707]; CLEC16A (BioGRID) [PMID 36538041]; CNOT9 (BioGRID) [PMID 29395067]; CNTRL (BioGRID) [PMID 29395067]; CNTROB (IntAct/BioGRID) [PMID 26638075]; COP1 (BioGRID) [PMID 37689310]; COPB2 (BioGRID) [PMID 37506885]; CPSF6 (BioGRID) [PMID 37506885]; CREBBP (IntAct) [PMID 24696485].
TBK1 interacts with CRTC1 (BioGRID) [PMID 33411856]; CRYBB3 (BioGRID) [PMID 33961781]; CSNK2A2 (BioGRID) [PMID 37506885]; CSTF3 (BioGRID) [PMID 37506885]; CTNNBL1 (BioGRID) [PMID 27035970]; CUL1 (BioGRID) [PMID 14743216]; CUL3 (BioGRID) [PMID 35563538]; CXCL1 (BioGRID) [PMID 33961781]; CYB5B (BioGRID) [PMID 37506885]; CYLD (IntAct/BioGRID/HPRD) [PMID 18636086, 25923723, 29755980]; CYP51A1 (BioGRID) [PMID 37506885]; D2HGDH (BioGRID) [PMID 33961781]; DAPK3 (BioGRID) [PMID 33767426]; DCP1A (BioGRID) [PMID 29395067]; DCTN2 (BioGRID) [PMID 34079125]; DCTN5 (BioGRID) [PMID 37506885]; DDX23 (BioGRID) [PMID 37506885]; DDX3X (IntAct) [PMID 18583960]; DIABLO (BioGRID) [PMID 33961781]; DNAJA1 (BioGRID) [PMID 29395067]; DNAJA2 (BioGRID) [PMID 29395067]; DNAJC8 (BioGRID) [PMID 37506885]; DPCD (BioGRID) [PMID 29395067]; DST (BioGRID) [PMID 36736316]; DTX4 (BioGRID) [PMID 22388039].
TBK1 interacts with DYRK2 (BioGRID) [PMID 26407194]; EDEM1 (BioGRID) [PMID 32423001]; EDF1 (BioGRID) [PMID 37506885]; EEF1A1 (BioGRID) [PMID 37506885]; EEF1AKMT3 (BioGRID) [PMID 33961781]; EGFR (BioGRID) [PMID 24797263]; EGLN1 (BioGRID) [PMID 31810986]; EGLN3 (IntAct/BioGRID) [PMID 26972000]; EIF4B (BioGRID) [PMID 32298923]; ELAC2 (BioGRID) [PMID 37506885]; EMG1 (BioGRID) [PMID 37506885]; ENAH (BioGRID) [PMID 37506885]; EPB41L3 (BioGRID) [PMID 37506885]; EPHA8 (IntAct/BioGRID) [PMID 35384245]; ESR1 (BioGRID) [PMID 26186972]; ESR2 (BioGRID) [PMID 29509190]; EXOC2 (BioGRID) [PMID 24056301, 28716898]; EXOC7 (BioGRID) [PMID 28716898]; FBXW7 (BioGRID) [PMID 33658012]; FILIP1 (BioGRID) [PMID 33961781]; FIS1 (BioGRID) [PMID 37506885]; FMNL1 (IntAct) [PMID 29251827]; FMR1 (IntAct/BioGRID) [PMID 21903422, 36264362]; FOXJ3 (IntAct) [PMID 29251827]; FXR2 (IntAct/BioGRID) [PMID 21903422].
TBK1 interacts with FZR1 (BioGRID) [PMID 33310066]; GABARAPL2 (IntAct) [PMID 37219487]; GAPDH (IntAct) [PMID 14743216, 17599067]; GARRE1 (BioGRID) [PMID 29395067]; GNB2 (BioGRID) [PMID 37689310]; GOLGA3 (BioGRID) [PMID 29395067]; GSK3B (BioGRID) [PMID 26915459]; H2AC11 (BioGRID) [PMID 37506885]; H2AC13 (BioGRID) [PMID 37506885]; H2AC15 (BioGRID) [PMID 37506885]; H2AC16 (BioGRID) [PMID 37506885]; H2AC17 (BioGRID) [PMID 37506885]; H4C1 (BioGRID) [PMID 37506885]; H4C11 (BioGRID) [PMID 37506885]; H4C12 (BioGRID) [PMID 37506885]; H4C13 (BioGRID) [PMID 37506885]; H4C14 (BioGRID) [PMID 37506885]; H4C15 (BioGRID) [PMID 37506885]; H4C16 (BioGRID) [PMID 37506885]; H4C2 (BioGRID) [PMID 37506885]; H4C3 (BioGRID) [PMID 37506885]; H4C4 (BioGRID) [PMID 37506885]; H4C5 (BioGRID) [PMID 37506885]; H4C6 (BioGRID) [PMID 37506885]; H4C8 (BioGRID) [PMID 37506885].
TBK1 interacts with H4C9 (BioGRID) [PMID 37506885]; HADHB (BioGRID) [PMID 37506885]; HBA1 (BioGRID) [PMID 37506885]; HBA2 (BioGRID) [PMID 37506885]; HDAC1 (BioGRID) [PMID 34709266]; HDAC2 (BioGRID) [PMID 30737378]; HERC2 (BioGRID) [PMID 22261722]; HERPUD1 (BioGRID) [PMID 28954889]; HIF1AN (IntAct/BioGRID) [PMID 28514442, 33961781]; HMGA1 (BioGRID) [PMID 37506885]; HMGN2 (BioGRID) [PMID 37506885]; HMMR (IntAct/BioGRID) [PMID 21903422]; HNRNPA1 (BioGRID) [PMID 37506885]; HNRNPL (BioGRID) [PMID 28611215]; HNRNPM (IntAct) [PMID 14743216]; HOOK1 (BioGRID) [PMID 28718761]; HOOK2 (IntAct) [PMID 34882091]; HSP90AA1 (IntAct/DIP/BioGRID/HPRD) [PMID 14743216, 16394098, 20628368, 22939624, 29743370]; HSP90AB1 (IntAct/BioGRID/HPRD) [PMID 14743216, 22939624, 36114006]; HSPA5 (IntAct) [PMID 14743216]; HSPA8 (IntAct) [PMID 14743216]; HSPA9 (IntAct) [PMID 14743216]; HSPD1 (BioGRID) [PMID 37506885]; HTRA2 (IntAct/BioGRID) [PMID 31617661]; HVCN1 (BioGRID) [PMID 33961781].
TBK1 interacts with ICOS (IntAct/BioGRID) [PMID 27135603]; IFIT3 (BioGRID) [PMID 21813773]; IKBKB (IntAct/HPRD) [PMID 14560022, 21782231]; IKBKE (IntAct/BioGRID/HPRD) [PMID 17599067, 18636086, 21903422, 24335286, 25939384, 29251827 and 4 more]; IKBKG (IntAct/DIP/BioGRID/HPRD) [PMID 14743216, 20098747, 21903422, 23028469, 26611359, 28514442 and 3 more]; IMMP1L (IntAct/BioGRID) [PMID 31617661]; IMMP2L (IntAct/BioGRID) [PMID 31617661]; IPO4 (BioGRID) [PMID 37506885]; IRAK3 (BioGRID) [PMID 33961781]; IRF2BPL (BioGRID) [PMID 37506885]; IRF3 (IntAct/BioGRID/HPRD) [PMID 12692549, 15841462, 16394098, 17599067, 17618271, 18583960 and 21 more]; IRF5 (HPRD) [PMID 15695821]; IRF7 (IntAct/BioGRID) [PMID 17599067]; KDM1A (BioGRID) [PMID 34709266]; KIAA1143 (BioGRID) [PMID 37506885]; KIAA1217 (IntAct/BioGRID) [PMID 32707033]; KRT18 (BioGRID) [PMID 34079125]; KRT2 (BioGRID) [PMID 37506885]; KRT8 (BioGRID) [PMID 34079125]; KRT9 (BioGRID) [PMID 37506885]; KRTAP19-7 (BioGRID) [PMID 33961781]; LATS2 (BioGRID) [PMID 24255178]; LDHB (IntAct) [PMID 14743216]; LETM1 (IntAct/BioGRID) [PMID 21903422]; LGALS3 (BioGRID) [PMID 30404831].
TBK1 interacts with LGALS3BP (IntAct/BioGRID) [PMID 14743216, 31404116]; LGALS8 (BioGRID) [PMID 33961781]; LMBR1L (BioGRID) [PMID 31073040]; LMO7 (BioGRID) [PMID 33767426]; LRRC10B (BioGRID) [PMID 32298923]; LUC7L3 (BioGRID) [PMID 37506885]; LYRM2 (BioGRID) [PMID 37506885]; LZTS2 (BioGRID) [PMID 29395067]; MAML2 (BioGRID) [PMID 33411856]; MANBAL (BioGRID) [PMID 37506885]; MAP1LC3A (IntAct) [PMID 37219487]; MAP1LC3B (IntAct/BioGRID) [PMID 21617041, 33545068, 37219487]; MAP3K14 (IntAct) [PMID 23023393]; MAP3K4 (IntAct) [PMID 29251827]; MAP4K1 (BioGRID) [PMID 34908452]; MAP7 (BioGRID) [PMID 37506885]; MARCKSL1 (BioGRID) [PMID 37506885]; MARF1 (BioGRID) [PMID 29395067]; MAVS (IntAct/DIP/BioGRID/HPRD) [PMID 16153868, 18636086, 19416887, 21782231, 21813773, 21903422 and 14 more]; MBP (BioGRID) [PMID 17599067]; MCM2 (BioGRID) [PMID 25963833]; MED4 (IntAct/BioGRID) [PMID 25281560]; MEX3B (BioGRID) [PMID 29395067]; MFAP1 (BioGRID) [PMID 37506885]; MIB1 (IntAct/BioGRID) [PMID 21903422, 31462741].
TBK1 interacts with MIB2 (IntAct/BioGRID) [PMID 21903422]; MIF (BioGRID) [PMID 35271311]; MKI67 (IntAct) [PMID 29251827]; MRM3 (BioGRID) [PMID 37506885]; MRPL12 (BioGRID) [PMID 37506885]; MRPL24 (BioGRID) [PMID 37506885]; MSR1 (BioGRID) [PMID 36342281]; MTDH (BioGRID) [PMID 37506885]; MTOR (BioGRID) [PMID 28716898]; MTPAP (IntAct/BioGRID) [PMID 21903422]; NAA10 (BioGRID) [PMID 33961781]; NACC1 (BioGRID) [PMID 31235549]; NBR1 (BioGRID) [PMID 33545068]; NCK1 (BioGRID/HPRD) [PMID 7706279]; NCOA2 (BioGRID) [PMID 16051665]; NCOA5 (BioGRID) [PMID 37506885]; NDC80 (BioGRID) [PMID 34079125]; NEDD4 (BioGRID) [PMID 19953087, 34257412]; NEDD9 (IntAct) [PMID 29251827]; NFKB1 (BioGRID) [PMID 14743216]; NFKB2 (BioGRID) [PMID 14743216]; NFKBIA (BioGRID/HPRD) [PMID 8601309, 19380580, 20449947]; NHLRC2 (BioGRID) [PMID 30397336]; NIN (BioGRID) [PMID 28718761]; NINL (IntAct/BioGRID) [PMID 26638075].
TBK1 interacts with NKAP (BioGRID) [PMID 37506885]; NLRP4 (BioGRID) [PMID 22388039, 26407194]; NONO (IntAct) [PMID 14743216]; NPC2 (HPRD) [PMID 14560022, 14743216]; NSF (BioGRID) [PMID 37506885]; NTRK1 (BioGRID) [PMID 25921289]; NUCKS1 (BioGRID) [PMID 37506885]; NUMA1 (IntAct) [PMID 29251827]; NUP210 (IntAct/BioGRID) [PMID 32707033]; NUP98 (BioGRID) [PMID 37506885]; OBI1 (BioGRID) [PMID 29395067]; ODF2 (IntAct/BioGRID) [PMID 26638075]; OFD1 (IntAct/BioGRID) [PMID 26638075]; OGFR (BioGRID) [PMID 37506885]; OPTN (IntAct/BioGRID) [PMID 18307994, 20174559, 21903422, 23414517, 25803835, 25923723 and 12 more]; OSBPL3 (IntAct) [PMID 29251827]; PATL1 (BioGRID) [PMID 29395067]; PBXIP1 (BioGRID) [PMID 24488098]; PELI1 (BioGRID) [PMID 21204785, 26082489]; PFDN5 (BioGRID) [PMID 37506885]; PFKP (BioGRID) [PMID 37506885]; PHF21A (BioGRID) [PMID 34709266]; PHF23 (BioGRID) [PMID 37506885]; PHIP (BioGRID) [PMID 31753913]; PHKA2 (BioGRID) [PMID 14743216].
TBK1 interacts with PHPT1 (BioGRID) [PMID 37506885]; PICK1 (BioGRID) [PMID 33961781]; PIP (BioGRID) [PMID 33961781]; PKM (IntAct) [PMID 24606918]; PLEKHA4 (BioGRID) [PMID 31091453]; PLK1 (IntAct/BioGRID) [PMID 25659891, 28514442, 33961781]; PNN (BioGRID) [PMID 37506885]; POLR2C (BioGRID) [PMID 34079125]; POLR3E (BioGRID) [PMID 37506885]; PPIL4 (BioGRID) [PMID 37506885]; PPM1B (BioGRID) [PMID 31810986, 37506885]; PPP6C (BioGRID) [PMID 14743216]; PPP6R1 (BioGRID) [PMID 14743216]; PPP6R2 (BioGRID) [PMID 14743216]; PRKN (BioGRID) [PMID 29903906, 35509820]; PROS1 (BioGRID) [PMID 21988832]; PRP4K (BioGRID) [PMID 37506885]; PRPF19 (BioGRID) [PMID 29395067]; PRPH (BioGRID) [PMID 34079125]; PRRC2C (BioGRID) [PMID 37506885]; PSMF1 (BioGRID) [PMID 31114588]; PTMA (BioGRID) [PMID 37506885]; PTPN23 (BioGRID) [PMID 34761192]; PTPRD (IntAct/BioGRID) [PMID 22305495]; PXK (IntAct/BioGRID) [PMID 32707033].
TBK1 interacts with PXN (BioGRID) [PMID 34079125]; RAF1 (BioGRID) [PMID 36244648]; RALB (BioGRID) [PMID 37506885]; RARA (IntAct) [PMID 25303530]; RB1CC1 (IntAct/BioGRID) [PMID 20562859, 30853401, 34226595]; RBBP5 (IntAct/BioGRID) [PMID 21903422]; RBBP6 (BioGRID) [PMID 37506885]; REC114 (BioGRID) [PMID 36736316]; REL (BioGRID) [PMID 14743216]; RELA (BioGRID/HPRD) [PMID 14560022, 14743216, 15489227]; RIGI (BioGRID) [PMID 23950712]; RIOK3 (IntAct) [PMID 24807708]; RIPK1 (BioGRID) [PMID 30420664]; RNF11 (BioGRID) [PMID 23308279]; RNF123 (BioGRID) [PMID 29676528]; RNF128 (BioGRID) [PMID 27776110]; RNF144B (BioGRID) [PMID 31509299]; RNF214 (BioGRID) [PMID 29395067]; RNF31 (BioGRID) [PMID 30420664]; RNPS1 (BioGRID) [PMID 37506885]; RPL11 (IntAct) [PMID 14743216]; RPL13 (IntAct) [PMID 14743216]; RPL7 (IntAct) [PMID 14743216]; RPLP0P6 (IntAct) [PMID 14743216]; RPN2 (BioGRID) [PMID 37506885].
TBK1 interacts with RPS18 (IntAct) [PMID 14743216]; RPS5 (IntAct) [PMID 14743216]; RPS6KB1 (BioGRID) [PMID 28716898]; RPS8 (IntAct) [PMID 14743216]; RPTOR (BioGRID) [PMID 28716898]; RRAGD (BioGRID) [PMID 28716898]; RRP1 (BioGRID) [PMID 37506885]; RUVBL1 (IntAct) [PMID 14743216]; RUVBL2 (IntAct/BioGRID) [PMID 14743216, 29395067, 37506885]; S100A6 (BioGRID) [PMID 33961781]; S100P (BioGRID) [PMID 33961781]; SAMD4B (BioGRID) [PMID 29395067]; SASS6 (IntAct/BioGRID) [PMID 26638075]; SCAMP3 (BioGRID) [PMID 37506885]; SCLT1 (IntAct/BioGRID) [PMID 26638075]; SEC16A (BioGRID) [PMID 31114588]; SEC31A (BioGRID) [PMID 37506885]; SEC63 (BioGRID) [PMID 37506885]; SFPQ (IntAct) [PMID 14743216]; SIKE1 (HPRD) [PMID 16281057]; SIRT2 (BioGRID) [PMID 29395067]; SKP1 (BioGRID) [PMID 14743216]; SMCR8 (IntAct/BioGRID) [PMID 27103069]; SMURF1 (BioGRID) [PMID 20804422]; SNRPC (BioGRID) [PMID 37506885].
TBK1 interacts with SOCS3 (BioGRID) [PMID 25939384]; SPART (BioGRID) [PMID 37506885]; SQSTM1 (IntAct/BioGRID) [PMID 25972374, 27035970, 31810986, 32835772, 33545068, 34996837 and 2 more]; SRC (BioGRID) [PMID 19419966]; SRSF4 (BioGRID) [PMID 37506885]; SSX2IP (IntAct/BioGRID) [PMID 26638075]; STAT6 (IntAct) [PMID 22000020]; STAU1 (BioGRID) [PMID 30948266]; STIL (IntAct/BioGRID) [PMID 26638075]; STING1 (IntAct/DIP/BioGRID) [PMID 18724357, 19416887, 19433799, 21074459, 21903422, 22745133 and 15 more]; STIP1 (BioGRID) [PMID 37506885]; STX11 (IntAct/BioGRID) [PMID 21988832, 28514442, 33961781]; STX12 (IntAct/BioGRID) [PMID 26186194, 28514442, 33961781]; STX19 (IntAct/BioGRID) [PMID 26186194, 28514442, 33961781]; STX3 (IntAct/BioGRID) [PMID 26186194, 28514442, 33961781]; STX4 (BioGRID) [PMID 34079125]; SULT1C4 (BioGRID) [PMID 33961781]; SUMO1 (IntAct) [PMID 21212807]; SUMO2 (BioGRID) [PMID 37506885]; SYK (BioGRID) [PMID 23962979]; SYNE3 (BioGRID) [PMID 34079125]; TANK (IntAct/DIP/BioGRID/HPRD) [PMID 10581243, 14743216, 17568778, 17823124, 18307994, 21903422 and 16 more]; TAX1BP1 (BioGRID) [PMID 21885437, 28877469, 31723608]; TBC1D10B (BioGRID) [PMID 37506885]; TBKBP1 (IntAct/DIP/BioGRID/HPRD) [PMID 14743216, 17568778, 21903422, 21931555, 23286385, 27035970 and 4 more].
TBK1 interacts with TCOF1 (BioGRID) [PMID 37506885]; TCP1 (IntAct) [PMID 14743216]; TF (BioGRID) [PMID 37506885]; TFG (BioGRID) [PMID 33411856]; TFIP11 (BioGRID) [PMID 37506885]; TICAM1 (BIND/IntAct/DIP/BioGRID/HPRD) [PMID 14530355, 15841462, 19416887, 19656901, 21903422, 25736436 and 3 more]; TLR3 (BioGRID) [PMID 21911421, 27810922]; TLR4 (BioGRID) [PMID 21911421]; TLR9 (BioGRID) [PMID 21911421]; TMEM263 (BioGRID) [PMID 37506885]; TNF (BioGRID) [PMID 15485837, 27307491, 27545878, 30420664, 33469115, 35941131]; TNFAIP3 (IntAct/BioGRID) [PMID 15661910, 19615732, 21885437, 30561431]; TNFRSF1A (BioGRID) [PMID 30420664]; TNIP1 (IntAct/BioGRID) [PMID 21885437, 30561431]; TNIP2 (IntAct/BioGRID) [PMID 27609421, 30561431]; TNIP3 (IntAct) [PMID 19615732]; TNRC6A (BioGRID) [PMID 29395067]; TNRC6B (BioGRID) [PMID 29395067]; TNRC6C (BioGRID) [PMID 29395067]; TOMM70 (IntAct/BioGRID) [PMID 20628368, 33913550]; TOP1 (BioGRID) [PMID 37506885]; TPR (BioGRID) [PMID 37506885]; TPX2 (BioGRID) [PMID 36736316]; TRAF1 (IntAct/BioGRID) [PMID 25996949, 28514442, 33961781]; TRAF2 (IntAct/DIP/BioGRID/HPRD) [PMID 10581243, 10990461, 14743216, 20449947, 20562859, 21782231 and 12 more].
TBK1 interacts with TRAF3 (IntAct/BioGRID/HPRD) [PMID 17991829, 19380580, 20174559, 22079989, 22330071, 22792062 and 20 more]; TRAF3IP1 (BioGRID) [PMID 37506885]; TRAF3IP2 (BioGRID) [PMID 22851696]; TRAF3IP3 (IntAct/BioGRID) [PMID 32366851]; TRAF5 (BioGRID) [PMID 29125880]; TRAF6 (IntAct/BioGRID) [PMID 21782231, 28049150, 29125880, 30530224, 33187908, 33707416]; TRAIP (BioGRID) [PMID 22945920]; TRIM10 (IntAct/BioGRID) [PMID 26186194, 28514442, 33961781]; TRIM14 (BioGRID) [PMID 24379373]; TRIM21 (BioGRID) [PMID 29667579]; TRIM23 (BioGRID) [PMID 28871090, 31189704]; TRIM26 (BioGRID) [PMID 26611359]; TRIM27 (BioGRID) [PMID 16393995, 29688809, 34646390]; TRIM46 (BioGRID) [PMID 36329446]; TRIM67 (BioGRID) [PMID 36215168]; TRIM9 (BioGRID) [PMID 26915459]; TSC2 (BioGRID) [PMID 28716898]; TSR1 (BioGRID) [PMID 37506885]; TTC4 (IntAct) [PMID 29251827]; TUBA3C (IntAct) [PMID 14743216]; TUBA3D (IntAct) [PMID 14743216]; TUBB (IntAct) [PMID 14743216]; TUBB4A (IntAct) [PMID 14743216]; TXLNA (IntAct/BioGRID) [PMID 21903422, 28514442, 29395067, 32707033, 33961781, 36736316 and 1 more]; TXLNB (IntAct/BioGRID) [PMID 28514442].
TBK1 interacts with TXLNG (BioGRID) [PMID 21903422, 29395067, 37506885]; U2SURP (BioGRID) [PMID 37506885]; UBB (IntAct) [PMID 24622840]; UBC (IntAct) [PMID 18636086]; UBE2S (BioGRID) [PMID 32814047]; UBQLN2 (BioGRID) [PMID 32413959, 33277362]; UBR5 (IntAct) [PMID 29251827]; UFL1 (BioGRID) [PMID 37506885]; ULK1 (BioGRID) [PMID 28716898]; UPF3B (BioGRID) [PMID 37506885]; UQCRFS1P1 (BioGRID) [PMID 37506885]; USP1 (BioGRID) [PMID 29138248]; USP15 (BioGRID) [PMID 32814047, 36342281]; USP19 (BioGRID) [PMID 34436957]; USP2 (BioGRID) [PMID 25070846]; USP24 (BioGRID) [PMID 36334706]; VCL (BioGRID) [PMID 37506885]; VDAC1 (IntAct) [PMID 21782231]; VHL (BioGRID) [PMID 31810986]; VPS33A (BioGRID) [PMID 29778605]; WDR41 (IntAct) [PMID 27103069]; WDR48 (BioGRID) [PMID 29138248]; WHRN (IntAct/BioGRID) [PMID 27173435]; XIAP (IntAct/BioGRID) [PMID 16887178, 22072751]; XPO1 (BioGRID) [PMID 26673895].
TBK1 interacts with YAP1 (BioGRID) [PMID 28346439]; YWHAE (BioGRID) [PMID 20462248]; YWHAH (BioGRID) [PMID 37506885]; ZBP1 (HPRD) [PMID 17618271]; ZC3H12A (BioGRID) [PMID 29920243]; ZFP36 (BioGRID) [PMID 29395067]; ZRANB1 (BioGRID) [PMID 35944360].
TBK1 is in a complex with ATG16L1 (CORUM) [PMID 14743216]; AZI2 (IntAct/CORUM) [PMID 14681455, 14743216, 17142768, 21931631, 23395801]; CCAR1 (CORUM) [PMID 14743216]; CDC37 (CORUM) [PMID 14743216]; CHUK (CORUM) [PMID 14743216]; HSP90AA1 (CORUM) [PMID 14743216]; HSP90AB1 (CORUM) [PMID 14743216]; IKBKE (IntAct) [PMID 14681455, 17142768, 21931631, 23395801]; IKBKG (CORUM) [PMID 14743216]; NFKBIB (CORUM) [PMID 14743216]; STING1 (IntAct/CORUM) [PMID 14681455, 24622840, 29547894]; TANK (IntAct/CORUM) [PMID 14681455, 14743216, 17142768, 21931631, 23395801]; TBKBP1 (IntAct/CORUM) [PMID 14681455, 14743216, 17142768, 21931631, 23395801]; TRAF2 (CORUM) [PMID 14743216]; TRAF3 (IntAct) [PMID 14681455, 24622840]; TXLNA (CORUM) [PMID 14743216].